Disease: Myopathies, Nemaline
Species: Homo sapiens
Database: DisGeNET, curated associations
UMLS: C0206157
Class: Disease or Syndrome

Associated genes (8):
- NEB (nebulin): score 0.50; GENOMICS_ENGLAND; 2 papers
- TNNT1 (troponin T1, slow skeletal type): score 0.50; GENOMICS_ENGLAND; 2 papers
- TPM3 (tropomyosin 3): score 0.50; GENOMICS_ENGLAND; 2 papers
- ACTA1 (actin alpha 1, skeletal muscle): score 0.40; GENOMICS_ENGLAND; 1 papers
- TPM2 (tropomyosin 2): score 0.40; GENOMICS_ENGLAND; 1 papers
- NEFL (neurofilament light chain): score 0.30; GENOMICS_ENGLAND; 1 papers
- SRPK3 (SRSF protein kinase 3): score 0.30; GENOMICS_ENGLAND; 1 papers
- KLHL9 (kelch like family member 9): score 0.30; GENOMICS_ENGLAND; 1 papers
